Organism: Rattus norvegicus
Source: Gene Ontology annotations
Aspect: cellular component
Evidence codes: IEA electronic annotation; ISO sequence orthology; ISS sequence or structural similarity

Genes annotated directly (7):
- Pdxp (pyridoxal phosphatase): colocalizes with, ISS | located in, ISO
- Utrn (utrophin): located in, ISO
- Prc1 (protein regulator of cytokinesis 1): located in, IEA; ISO
- Kif20b (kinesin family member 20B): located in, IEA; ISO
- Dag1 (dystroglycan 1): located in, IEA; ISO
- Alkbh4 (alkB homolog 4, lysine demethylase): located in, ISO
- Bloc1s6 (biogenesis of lysosomal organelles complex 1 subunit 6): is active in, IEA

Further genes annotated to more specific terms (7):
Anln, Anlnl1, Maea, Myh2, Myh9, Pstpip1, Rtkn

GO term: contractile ring
A cytoskeletal structure composed of filamentous protein that forms beneath the membrane of many cells or organelles, in the plane of cell or organelle division. Ring contraction is associated with centripetal growth of the membrane that divides the cytoplasm of the two daughter cells or organelles.
Identifier: GO:0070938
Parent terms: is a cellular anatomical structure
Child terms with annotated genes: actomyosin contractile ring (7)
